# PCBP1 (human)

Organism: Homo sapiens
Source: Enrichr library TRANSFAC and JASPAR PWMs
Set type: genes with a predicted binding motif of a transcription factor near the promoter
Resource: http://jaspar.genereg.net/html/DOWNLOAD/

Genes (1358):
MARCHF10, MARCHF2, SEPTIN6, SEPTIN9, AAMDC, ABCB10, ABCD1, ABHD11, ABHD15, ABHD6, ABL1, ABO, ABR, ABTB1, ACACA, ACAN, ACAP3, ACBD4, ACE, ACHE, ACP1, ACTG1, ACVR1, ACVR1B, ACVR2B,
ADARB1, ADCK2, ADCY1, ADCY2, ADCY3, ADCY6, ADCY9, ADD2, ADGRB2, ADGRL1, ADRA2C, AFDN, AGO2, AGPAT2, AGRN, AHDC1, AHNAK2, AIG1, AJAP1, AK4, AK7, AKAP8, AKT1, ALDH1A3, ALKAL2,
ALOX5, ALS2CL, AMDHD2, AMMECR1L, AMOT, ANK1, ANKMY2, ANKRD10, ANKRD12, ANKRD27, ANKRD28, ANKRD33B, ANKRD35, ANKRD50, ANKRD9, ANKS3, ANO8, AP2A2, AP5B1, APLP2, APOLD1, APRT, ARC, ARF1, ARFGAP1,
ARHGAP21, ARHGAP8, ARHGDIA, ARHGEF17, ARHGEF40, ARID3A, ARID3B, ARL4C, ARRDC1, ARRDC1-AS1, ARV1, ASPG, ASPHD1, ATAD3A, ATF3, ATG12, ATG4B, ATG4D, ATN1, ATP1A1, ATP1B1, ATP2A3, ATP2C1, ATP8B3, ATRAID,
ATXN1, ATXN7, ATXN7L1, ATXN7L3, AUTS2, AXIN1, B3GAT1, B3GNT1, B3GNT2, B4GALNT4, B4GALT2, B4GALT4, B4GALT6, BACH1, BAD, BAHD1, BAIAP2, BAIAP3, BAP1, BARD1, BBC3, BBIP1, BBLN, BBOF1, BCAP31,
BCL2, BCL3, BCL6B, BCOR, BEGAIN, BEND3, BHLHA15, BHLHE40, BHLHE41, BICD2, BICDL1, BICDL2, BLVRB, BMI1, BNIP3, BOLL, BRCC3, BRD3, BRF1, BRI3, BRMS1L, BRPF1, BSG, C11orf68, C1orf94,
C21orf58, C2CD2, C2CD4C, C6orf62, C8G, C8orf33, C8orf82, C9orf163, CABP7, CACNA1C, CACNA1D, CACNA1G, CACNA1H, CACNA2D3, CADM4, CALM1, CAMK1D, CAMK2G, CAMK2N2, CAMKK2, CAPN15, CAPN5, CAPRIN2, CARD10, CARD19,
CARHSP1, CARM1, CASK, CASKIN1, CASKIN2, CASP3, CASP9, CAV1, CBFA2T3, CBL, CBLN1, CBS, CBX2, CBX4, CBX7, CBX8, CCDC112, CCDC136, CCDC40, CCDC78, CCDC92, CCM2, CCND3, CCNE1, CCNE2,
CCNQ, CCNY, CCT7, CD151, CD82, CD99, CDC40, CDC42BPB, CDH11, CDH15, CDH2, CDH23, CDH24, CDH4, CDHR5, CDK5R1, CDK9, CDKN1C, CDV3, CDYL, CEBPB, CELF4, CELF6, CEP112, CEP131,
CEP170B, CEP19, CEP43, CEP57L1, CEP95, CERK, CERS4, CHCHD7, CHD6, CHPF, CHST12, CHST15, CHTF18, CIC, CITED1, CITED2, CLCN2, CLDN23, CLMN, CLN8, CLTCL1, CLUL1, CMIP, CNIH2, CNKSR3,
CNOT6L, CNPPD1, CNR1, COBL, COG1, COL11A2, COL18A1, COL6A1, COL9A3, COMMD5, CORO1C, CORO2A, CPLX1, CPNE5, CREBBP, CRELD1, CREM, CRIP2, CRLF1, CRYZL1, CSNK1G2, CSNK2A2, CSPG5, CTBP1, CTBP2,
CTCF, CTDP1, CTDSP1, CTDSPL, CTNNA1, CTNNAL1, CUL4A, CUX1, CXCR4, CYBA, CYGB, CYP1B1, DBN1, DBP, DCAKD, DCPH1, DCUN1D1, DCUN1D2, DDHD2, DDR1, DEGS2, DENND3, DEPDC5, DGCR2, DGKD,
DGKE, DGKQ, DIDO1, DIO3, DIP2C, DIPK2A, DIRAS1, DKK3, DLC1, DLGAP4, DLL1, DLL4, DLX4, DNAAF9, DNAI1, DNAJA4, DNAJB1, DNAJB5, DNAJC16, DNAJC22, DNPEP, DOCK5, DOCK9, DOK7, DOT1L,
DPYSL2, DPYSL4, DRAP1, DRD2, DUSP1, DUSP10, DUSP15, DUSP7, DUSP8, DUX4, DUX4L2, DUX4L3, DUX4L4, DUX4L5, DUX4L6, DUX4L7, DUX4L8, DVL1, DYRK1A, DYRK2, E2F8, EBF3, ECI2, EEF1D, EEF2KMT,
EEFSEC, EEIG1, EFNA1, EFNA4, EFNA5, EGLN2, EGR3, EHBP1L1, EIF4E3, EIF4EBP1, EIF4G1, EIF5, ELAVL2, ELF4, EMC6, EMD, EN2, ENAH, ENO3, ENOPH1, ENTPD2, ENTPD8, EOLA1, EOLA2, EP300,
EPAS1, EPC2, EPHA4, EPHA6, EPHX3, EPN1, ERBIN, ERICH1, ERN1, ESPN, ESR2, ESRRA, ETFB, EVC2, EVI5L, EZH2, EZR, F8, FAAP20, FAH, FAHD1, FAM120A, FAM131B, FAM20C, FAM221B,
FAM50A, FAM53A, FAM76A, FAM78A, FAM86B1, FAM86C1P, FARP1, FARP2, FARS2, FASN, FASTKD1, FBXL15, FBXL16, FBXO11, FBXO33, FBXO44, FBXW7, FCHSD2, FERMT2, FGF8, FGFR3, FGFRL1, FHOD1, FIBCD1, FKBP2,
FLNC, FLOT1, FLT4, FN3KRP, FNBP1, FNDC3B, FOSL2, FOXF1, FOXL2NB, FOXO1, FOXO3, FPGS, FRMD6, FRS3, FXYD7, FZD10, FZD4, FZD5, FZD7, FZD8, GABRD, GALE, GALNT10, GALNT9, GAREM2,
GAS7, GATA3, GCKR, GDF11, GDI1, GFOD1, GFRA2, GGN, GINM1, GLB1L2, GLI3, GLI4, GLUD1, GLUL, GM2A, GNAZ, GNB1, GNG4, GOLGA7B, GP1BB, GPC1, GPR137, GPR153, GPR155, GPR157,
GPR161, GPRIN1, GPRIN2, GPS1, GPT2, GRIK3, GRIN2C, GRM8, GRSF1, GRTP1, GSE1, GSTZ1, GTPBP3, H3-3A, H3C14, H3C15, HAGHL, HBA1, HBA2, HBM, HCFC1, HCN2, HDAC6, HDHD3, HDIP1,
HDLBP, HEBP1, HELZ, HES1, HES2, HES3, HES6, HEY1, HEY2, HIC2, HIP1, HIVEP1, HIVEP2, HMG20A, HMGA1, HMGB2, HMX1, HNRNPA2B1, HNRNPDL, HOMER3, HOXA1, HP1BP3, HPCAL1, HRAS, HS6ST1,
HSPG2, HTT, HVCN1, ICE1, ICMT, ICOSLG, IFT140, IFT25, IFT81, IGF1R, IGF2, IGF2BP1, IGF2BP2, IGSF8, IHH, IKBKG, IL17RC, IL6ST, IMPA2, IMPDH1, INCA1, INF2, ING1, ING2, ING5,
INHBB, INPP5A, INPPL1, INSM1, INSYN1, INSYN2A, INTS11, INTS6, IQGAP1, IQSEC1, IRF1, IRF2BP2, IRS2, IRX1, IRX2, IRX2-DT, IRX3, ISCA2, ISLR2, ITIH5, IZUMO4, JADE2, JDP2, JMJD8, JPH3,
JUN, JUNB, JUND, KANSL1, KAT6B, KBTBD2, KCNA2, KCNB1, KCNB2, KCNC1, KCNC3, KCNC4, KCNH3, KCNH6, KCNH8, KCNIP2, KCNJ11, KCNJ4, KCNK13, KCNK9, KCNMA1, KCNMB4, KCNQ1, KCNQ4, KCNS3,
KCTD11, KCTD15, KDM2A, KHDRBS3, KHK, KIAA0930, KIAA1549, KIAA1958, KIF1C, KIF26B, KIFC2, KLF10, KLF11, KLF12, KLF13, KLF16, KLF3, KLF6, KLHL17, KLHL21, KLHL26, KLK8, KMT2C, KMT5B, KNDC1,
KRABD3, KREMEN1, KREMEN2, LAMA1, LAMTOR2, LARGE1, LARP1B, LCOR, LDLRAD4, LENG9, LEPR, LEPROT, LHX3, LHX4, LIMD1, LIMD2, LINC02693, LINGO1, LITAF, LMBR1, LMF2, LMNTD2, LMX1B, LNX2, LOC100131199,
LOC388588, LOC402160, LOXL4, LPAR1, LPIN2, LRFN4, LRIG1, LRP3, LRP8, LRRC24, LRRC3, LRRC4, LRRC45, LRRC56, LRRC8D, LRRFIP1, LSM14B, LSM5, LSS, LTBP4, LUC7L2, LY6H, LYNX1, LYRM4, MACF1,
MAD2L2, MADCAM1, MAFA, MAFF, MAN1C1, MAN2A2, MANEAL, MAOA, MAP3K10, MAP3K21, MAP4K2, MAPK11, MARVELD3, MAZ, MBD3, MBOAT7, MCM7, MCOLN2, MCRIP1, MDK, MED13L, MED26, MEF2A, MEF2D, MEGF8,
MEGF9, MEIOB, MEPCE, METRNL, METTL21A, METTL23, METTL26, MEX3B, MFSD11, MGAT1, MGAT4A, MGAT4B, MGMT, MIA3, MICALL2, MKI67, MLLT6, MMGT1, MMP23B, MMP25, MMS19, MNMIP1, MNT, MNX1, MOB3A,
MOCOS, MORC2, MPC1, MPPED1, MPRIP, MRGBP, MROH1, MRPL14, MRPL40, MRPL41, MRPS6, MRTFA, MS4A12, MSANTD3, MSH6, MSI2, MSL1, MSL2, MSL3, MUC1, MYADM, MYBL2, MYD88, MYH9, MYO1C,
NAA10, NAB1, NAB2, NACC1, NACC2, NADK, NAIF1, NALF2, NAT14, NBL1, NCAPH2, NDRG2, NDRG4, NDUFA11, NECAB2, NEDD1, NEDD4L, NEK6, NELFB, NEO1, NFATC1, NFE2L2, NFIB, NFYB, NHSL3,
NIBAN2, NIPA2, NKAIN2, NKD1, NKX6-2, NME2, NME3, NMT2, NOC2L, NOL4L, NOTUM, NOXA1, NPAS1, NPAS3, NPAS4, NPC2, NPHP3, NPTX1, NQO2, NR1D2, NR2F6, NR3C1, NR3C2, NR4A3, NRBP2,
NRN1, NSD1, NSD2, NT5DC2, NT5DC3, NTF4, NUBP2, NUDT14, NUDT8, NUMBL, NXNL2, OARD1, ODAD1, ODC1, ODF2, OLFM2, ONECUT2, OPCML, OPRL1, ORAI1, OTOP2, OTX1, P4HA2, PABPC1, PACS2,
PALD1, PAOX, PASD1, PASK, PAX6, PAXX, PBX3, PCBP4, PCID2, PCSK4, PDE10A, PDE4A, PDE5A, PDE9A, PDGFA, PDGFC, PDLIM1, PDP1, PER3, PEX10, PFKFB3, PFKP, PFN1, PGAM1, PGGHG,
PHF1, PHF10, PHF13, PHF21A, PHF7, PHKA2, PHLDA2, PHRF1, PICALM, PIGZ, PIM1, PIP5K1B, PIP5KL1, PITRM1, PIWIL1, PJVK, PKD1, PKDCC, PKNOX1, PLAG1, PLBD2, PLCD3, PLCG1, PLD2, PLEC,
PLEKHG6, PLEKHO2, PLXNA4, PLXNB1, PLXNC1, PLXND1, PMM1, PMPCA, PNCK, PNMA2, PNPLA7, PODXL, POFUT1, POFUT2, POGLUT3, POLR1D, POLR1G, POLR2H, POLR2L, POU3F1, POU3F2, PPARA, PPARD, PPARG, PPDPF,
PPFIA3, PPP1R12C, PPP1R26, PPP2R2A, PPP2R5C, PPP4R1, PPP4R4, PPP6R3, PRDM16, PRDX6, PRICKLE4, PRIMPOL, PRKAA1, PRKACA, PRKCE, PRKCZ, PRKRA, PRPF6, PRR5, PRRG3, PRRX2, PRSS27, PRTG, PRXL2B, PSD3,
PSMA7, PSME2, PSMG2, PTBP1, PTCHD1, PTHLH, PTMA, PTPA, PTPN12, PTPN3, PTPRN2, PTPRT, PURB, PURG, PUS1, PUS3, PUSL1, PWWP2B, PXDC1, PXMP2, PXN, PYY, QKI, QSER1, QSOX2,
RAB11FIP4, RAB20, RAB22A, RAB2B, RAB39A, RAB3IP, RAB40C, RAB43, RAC3, RAD21L1, RAD54L, RAE1, RALGDS, RALY, RAP1B, RAP1GAP, RAP1GDS1, RAP2A, RARG, RASA4, RASGRP2, RASSF4, RASSF7, RBBP7, RBCK1,
RBFA, RBFOX2, RBM15, RBM24, RBM38, RBPMS2, RCAN1, RCOR2, RCOR3, RDH10, REEP6, RELN, REST, RETREG2, REV3L, RGMA, RGS10, RGS19, RGS20, RGS9BP, RHBDL3, RHEB, RHOBTB2, RHOG, RILPL1,
RIMKLB, RIMS2, RIPOR1, RMND5B, RNF152, RNF157, RNF170, RNF19A, RNF208, RNF213, RNF32, RNF38, RNH1, RNPC3, RNPS1, RPL10, RPL7, RPS6KA2, RPUSD1, RRAS2, RREB1, RTKN, RTN2, RTN4, RUFY2,
RUMY1, RUMY2, RUMY4, RUNX1, RUSC1, RXRA, S1PR3, SACK1H, SALL1, SAMD11, SAMD14, SAMD4A, SAMD4B, SAMD5, SANBR, SAP130, SCMH1, SCML1, SCN4B, SCN8A, SCNN1D, SCNN1G, SCRIB, SCRT1, SCUBE1,
SCYL1, SDC4, SDK1, SEC14L5, SEC16A, SEMA3F, SEMA4C, SENP8, SERTAD2, SERTAD3, SESN1, SETBP1, SETD1B, SETD3, SETD5, SEZ6L2, SF1, SF3B6, SFMBT1, SGTB, SH2B3, SH3BP2, SH3BP4, SH3GLB2, SH3KBP1,
SH3PXD2B, SH3YL1, SHANK1, SHLD2, SHOC2, SIK1, SIM2, SIN3A, SIRPA, SIVA1, SIX5, SKI, SKIDA1, SKIL, SLC12A4, SLC16A3, SLC17A7, SLC18A3, SLC19A1, SLC1A4, SLC22A4, SLC25A39, SLC25A6, SLC27A1, SLC2A11,
SLC2A4RG, SLC30A1, SLC35C1, SLC35E2B, SLC35G3, SLC35G5, SLC4A11, SLC5A3, SLC66A2, SLC66A3, SLC67A1, SLC6A3, SLC6A8, SLC7A10, SLC9A3, SLIT2, SMAD2, SMAD3, SMG6, SMPD4, SNN, SNRPD3, SNTG2, SOWAHC, SOX11,
SOX12, SOX18, SOX8, SP1, SP3, SP5, SPATA2L, SPG7, SPHK1, SPIB, SPIRE1, SPIRE2, SPRED3, SPRY4, SPSB1, SPTAN1, SPTBN1, SPTBN4, SQSTM1, SRMS, SRR, SS18L1, SSBP3, SSH1, ST3GAL4,
ST6GAL2, STAG3, STARD9, STIM1, STK3, STK32C, STKLD1, STMN1, STRN, STUB1, SULT1B1, SUN2, SUSD2, SYNCRIP, SYT7, TACC3, TADA2A, TAF8, TAFA5, TAMALIN, TARS3, TBC1D16, TBC1D24, TBCD, TBL1XR1,
TBL2, TBX2, TBXAS1, TCERG1L, TCF3, TCF7, TCFL5, TCTA, TEAD3, TEAD4, TEC, TEF, TENT4A, TFEB, TGIF1, TGIF2, TGIF2-RAB5IF, THEMIS2, THOC2, THOC7, TIPE1, TLCD1, TLCD3A, TLCD4-RWDD3, TLE5,
TLK2, TMEM121, TMEM129, TMEM131, TMEM131L, TMEM184B, TMEM187, TMEM198, TMEM200B, TMEM240, TMEM250, TMEM253, TMEM256, TMEM38A, TMEM52, TMEM54, TMEM59L, TMEM70, TMEM74B, TMEM80, TMEM8B, TMUB1, TNFAIP3, TNIP2, TNK2,
TNS2, TONSL, TOX, TOX2, TP53I13, TP73, TPMT, TPPP, TRABD, TRAM2, TRAPPC2L, TRAPPC8, TRERF1, TRIB1, TRIO, TRIOBP, TRIP10, TRMT1, TRMT2A, TRPV4, TSC1, TSC22D1, TSEN34, TSEN54, TSHZ1,
TSHZ3, TSPAN14, TSPAN4, TSPAN5, TSPAN9, TTC7B, TTC9C, TTLL12, TTYH3, TWIST2, TWSG1, TXN2, TXNDC5, TYMP, UAP1L1, UBE2E2, UBE2I, UBIAD1, UBL4A, UBQLN4, UBTD1, UBTD2, UBTF, UHRF1, ULK1,
UNKL, URB2, URGCP, URGCP-MRPS24, USB1, USF2, USP13, USP25, USP34, USP7, UTF1, UTP4, UVSSA, VAV2, VCL, VEGFB, VENTX, VPS9D1, WDR45B, WDR47, WDR81, WDSUB1, WEE1, WIPI1, WNT4,
WNT6, WNT7B, WNT9B, WWC2, WWC3, XKR4, XPO6, XRCC3, YBX2, YWHAG, YWHAH, YWHAZ, ZBED1, ZBED4, ZBTB24, ZBTB44, ZBTB7A, ZBTB7B, ZCCHC14, ZCCHC24, ZCWPW1, ZEB1, ZFP28, ZFP36L2, ZFP41,
ZFPM1, ZFTA, ZFTRAF1, ZFX, ZHX1, ZHX1-C8orf76, ZIC2, ZMIZ2, ZMYND11, ZNF236, ZNF250, ZNF276, ZNF319, ZNF367, ZNF48, ZNF480, ZNF512B, ZNF514, ZNF524, ZNF555, ZNF557, ZNF566, ZNF592, ZNF618, ZNF652,
ZNF664, ZNF664-FAM101A, ZNF696, ZNF7, ZNF70, ZNF853, ZNRF3, ZXDC
